Phenotype: Occipital encephalocele
Species: Homo sapiens
Database: Human Phenotype Ontology gene annotations
Description: A type of encephalocele (that is, a a protrusion of part of the cranial contents including brain tissue through a congenital opening in the cranium, typically covered with skin or mucous membrane) in the occipital region of the skull. Occipital encephalocele presents as a midline swelling over the occipital bone. It is usually covered with normal full-thickness scalp.
Identifier: HP:0002085
Synonyms: Brain tissue sticks out through back of skull; Occipital meningoencephalocele; Posterior encephalocele
Parent terms: is a Encephalocele

Genes with this phenotype in their diseases (38):
- ALX4 (ALX homeobox 4): Enlarged parietal foramina (ORPHA:60015, very rare)
- ARL13B (ARF like GTPase 13B): Joubert syndrome 8 (OMIM:612291, 2/4)
- B4GAT1 (beta-1,4-glucuronyltransferase 1): muscular dystrophy-dystroglycanopathy (congenital with brain and eye anomalies), type A13 (OMIM:615287)
- B9D1 (B9 domain containing 1): Meckel syndrome, type 9 (OMIM:614209, 1/1)
- B9D2 (B9 domain containing 2): Meckel syndrome, type 10 (OMIM:614175, 2/2)
- C2CD3 (C2 domain containing 3 centriole elongation regulator): orofaciodigital syndrome type 14 (OMIM:615948)
- CC2D2A (coiled-coil and C2 domain containing 2A): Meckel syndrome 6 (OMIM:612284, 11/11); Joubert syndrome with hepatic defect (ORPHA:1454, occasional)
- CEP290 (centrosomal protein 290): Joubert syndrome 5 (OMIM:610188, 2/10)
- COL18A1 (collagen type XVIII alpha 1 chain): Knobloch syndrome 1 (OMIM:267750, 3/12); Knobloch syndrome (ORPHA:1571, very frequent)
- CSPP1 (centrosome and spindle pole associated protein 1): Joubert syndrome 21 (OMIM:615636, occasional); Joubert syndrome with Jeune asphyxiating thoracic dystrophy (ORPHA:397715, occasional)
- CYP26B1 (cytochrome P450 family 26 subfamily B member 1): lethal occipital encephalocele-skeletal dysplasia syndrome (OMIM:614416)
- FKRP (fukutin related protein): Congenital muscular dystrophy with cerebellar involvement (ORPHA:370959, occasional); muscular dystrophy-dystroglycanopathy (congenital with brain and eye anomalies), type A1 (OMIM:236670)
- FKTN (fukutin): muscular dystrophy-dystroglycanopathy (congenital with brain and eye anomalies), type A1 (OMIM:236670)
- GMPPB (GDP-mannose pyrophosphorylase B): Congenital muscular dystrophy with cerebellar involvement (ORPHA:370959, occasional)
- HOXD13 (homeobox D13): VACTERL/VATER association (ORPHA:887, occasional)
- HSPG2 (heparan sulfate proteoglycan 2): Silverman-Handmaker type dyssegmental dysplasia (OMIM:224410, 1/2)
- INPP5E (inositol polyphosphate-5-phosphatase E): Joubert syndrome with hepatic defect (ORPHA:1454, occasional)
- KIAA0586 (KIAA0586): Joubert syndrome with Jeune asphyxiating thoracic dystrophy (ORPHA:397715, occasional)
- LAMB1 (laminin subunit beta 1): cobblestone lissencephaly without muscular or ocular involvement (OMIM:615191, 3/4); Cobblestone lissencephaly without muscular or ocular involvement (ORPHA:352682, frequent)
- LARGE1 (LARGE xylosyl- and glucuronyltransferase 1): muscular dystrophy-dystroglycanopathy (congenital with brain and eye anomalies), type A1 (OMIM:236670)
- MKS1 (MKS transition zone complex subunit 1): Meckel syndrome, type 1 (OMIM:249000, 9/9)
- MSX2 (msh homeobox 2): Enlarged parietal foramina (ORPHA:60015, very rare)
- PAK2 (p21 (RAC1) activated kinase 2): Knobloch syndrome (ORPHA:1571, very frequent)
- POMGNT1 (protein O-linked mannose N-acetylglucosaminyltransferase 1 (beta 1,2-)): Congenital muscular dystrophy with cerebellar involvement (ORPHA:370959, occasional)
- POMK (protein O-mannose kinase): Congenital muscular dystrophy with cerebellar involvement (ORPHA:370959, occasional)
- POMT1 (protein O-mannosyltransferase 1): Congenital muscular dystrophy with cerebellar involvement (ORPHA:370959, occasional); muscular dystrophy-dystroglycanopathy (congenital with brain and eye anomalies), type A1 (OMIM:236670)
- POMT2 (protein O-mannosyltransferase 2): Congenital muscular dystrophy with cerebellar involvement (ORPHA:370959, occasional); muscular dystrophy-dystroglycanopathy (congenital with brain and eye anomalies), type A1 (OMIM:236670)
- RPGRIP1L (RPGRIP1 like): Meckel syndrome, type 5 (OMIM:611561, 3/3); Joubert syndrome with hepatic defect (ORPHA:1454, occasional)
- SF3B2 (splicing factor 3b subunit 2): craniofacial microsomia 1 (OMIM:164210)
- SMO (smoothened, frizzled class receptor): congenital hypothalamic hamartoma syndrome (OMIM:241800)
- TCTN2 (tectonic family member 2): Meckel syndrome 8 (OMIM:613885, 3/5)
- TCTN3 (tectonic family member 3): Joubert syndrome 18 (OMIM:614815, 6/8)
- TMEM107 (transmembrane protein 107): Meckel syndrome 13 (OMIM:617562)
- TMEM218 (transmembrane protein 218): Joubert syndrome 39 (OMIM:619562, 5/8)
- TMEM231 (transmembrane protein 231): Meckel syndrome 11 (OMIM:615397, 1/1)
- TMEM67 (transmembrane protein 67): Meckel syndrome, type 3 (OMIM:607361, 8/12); COACH syndrome 1 (OMIM:216360); Joubert syndrome with hepatic defect (ORPHA:1454, occasional)
- TMTC3 (transmembrane O-mannosyltransferase targeting cadherins 3): lissencephaly 8 (OMIM:617255, 2/9); Cobblestone lissencephaly without muscular or ocular involvement (ORPHA:352682, frequent)
- TXNDC15 (thioredoxin domain containing 15): meckel syndrome 14 (OMIM:619879, 6/6)
